Organism: Mus musculus
Source: CellMarker 2.0
Tissue: Undefined
Condition: Liver Cancer

Marker genes (3):
- Prom1 (prominin 1): reported as CD133; review (PMID 23540661)
- Anpep (alanyl aminopeptidase, membrane): review (PMID 23540661)
- Thy1 (thymus cell antigen 1, theta): reported as CD90; review (PMID 23540661)

Cell type: Cancer stem cell, Undefined, Liver Cancer
Papers: Strategies for isolating and enriching cancer stem cells: well begun is half done. Stem cells and development 2013 (PMID 23540661)
